Organism: Rattus norvegicus
Source: miEAA, GO Annotations indirect mature

microRNAs (2):
rno-miR-34a-3p rno-miR-34a-5p

microRNA set: auditory receptor cell fate commitment (GO:0009912)
